PMC3781103-pone.0074993.s004.xlsx-231 Pc Vs HER-2 UP-Unnamed 1
Homo sapiens, Enrichr library Rummagene signatures

Study: PMC3781103
Set type: gene sets mined from supplementary tables of open-access papers
Resource: https://rummagene.com/

Labelled up (180):
ABCD3, ACP2, ADAMTS3, AFAP1L2, AHDC1, ALOX5AP, AP1G2, AQP3, ARHGAP26, BANK1, BMAL1, C2CD3, CA12, CALB2, CAMK4, CARD11, CASP2, CCDC69, CCSAP, CDH1, CDH24, CDK14, CEMIP, CEP85, CHN1,
CHRNA5, CISH, CLIC5, COBLL1, CPED1, CRCP, CRISPLD2, CTSH, DAPK2, DDR1, DGKA, DHDDS, DR1, DYSF, EDNRB, EFHD1, ENDOD1, ESR1, FABP3, FARP1, FBXO17, FDXR, FLI1, FNBP1L, GALNT12,
GAS2L3, GASK1B, GCA, GCH1, GJA1, GLIPR2, GNAO1, GPD2, GREB1, GRIK4, GSN, HAVCR2, HMBS, IFI35, IGSF3, IKBKE, IL36R, INHBA, INPP4B, ITGA6, ITGAV, LAMB1, LAPTM5, LCP1, LDLRAP1,
LIMK1, LOXL4, LPCAT2, LRIG1, LRRC8D, LUM, LYPD6, MADD, MAMLD1, MAOB, MAP3K6, MCAM, MPP1, MTF2, MYORG, NCAM2, NDST1, NGFR, NHERF1, NLK, NOSTRIN, NPPB, NUAK1, NXF3, OLFML3,
OLR1, OPHN1, P4HA2, PAPSS2, PARP12, PDE1C, PDGFB, PELI1, PGM2, PIGV, PLB1, PLEKHS1, PODXL, PON2, PON3, PPME1, PSMB9, PSMC3, PTER, PTGS1, RAB20, RALA, RALB, RASGRP1, RHOBTB1,
RHOD, RHOF, RPS6KA1, RTKN, SCARA3, SDC2, SDC4, SELENBP1, SEMA5A, SERPINB2, SESN2, SFN, SH2B3, SH3BP5, SHC3, SLC1A3, SLC22A15, SLC22A3, SLC25A12, SLC35B4, SLC44A3, SLC66A3, SLC6A6, SLC7A7, SLC8B1,
SPIN1, ST6GALNAC2, STARD4, SYT1, TAGLN, TCF19, TCF7L2, TGFB1I1, TGFBR3, TGM2, THBS2, TIMP4, TJP1, TLCD1, TLCD4, TLR4, TMEM248, TMEM87B, TNC, TPST1, TRAPPC6B, TRIB2, TSPAN2, TSPAN5, TUBA4A,
UXS1, VDR, VKORC1L1, VSNL1, WDTC1
